# Neural stem cell, Skin

Organism: Homo sapiens
Source: CellMarker 2.0
Tissue: Skin
Condition: normal

Marker genes (2):
- nestin: review (PMID 35235792)
- SOX10 (SRY-box transcription factor 10): review (PMID 35235792)

Cell Ontology: CL:0000047
Papers: Characterization of a melanocyte progenitor population in human interfollicular epidermis. Cell reports 2022 (PMID 35235792)
